Organism: Canis lupus familiaris
Source: Gene Ontology annotations
Aspect: biological process
Evidence codes: IEA electronic annotation

Genes annotated directly (2):
- CD36 (CD36 molecule): involved in, IEA
- MAPK1 (mitogen-activated protein kinase 1): involved in, IEA

Further genes annotated to more specific terms (1):
- SOX15 (SRY-box transcription factor 15)

GO term: positive regulation of skeletal muscle tissue regeneration
Any process that activates or increase the rate of skeletal muscle regeneration.
Identifier: GO:0043415
Synonyms: up regulation of skeletal muscle regeneration; up-regulation of skeletal muscle regeneration; upregulation of skeletal muscle regeneration
Parent terms: is a regulation of skeletal muscle tissue regeneration; is a positive regulation of developmental growth
Regulates: positively regulates skeletal muscle tissue regeneration
Child terms with annotated genes: positive regulation of satellite cell activation involved in skeletal muscle regeneration (1)
